# Follicular B cell, Lymphoid tissue

Organism: Mus musculus
Source: CellMarker 2.0
Tissue: Lymphoid tissue
Condition: normal

Marker genes (8):
- Igkv14-126 (immunoglobulin kappa variable 14-126): reported as IgM; company (PMID )
- Ptprc (protein tyrosine phosphatase receptor type C): reported as CD45R; company (PMID )
- Cr2 (complement receptor 2): reported as CD21; company (PMID )
- Cd38 (CD38 antigen): company (PMID )
- Pax5 (paired box 5): company (PMID )
- Cd22 (CD22 antigen): company (PMID )
- Fcer1g (Fc receptor, IgE, high affinity I, gamma polypeptide): reported as CD23; company (PMID )
- Cd19 (CD19 antigen): company (PMID )

Cell Ontology: CL:0000843
